Phenotype: cell cycle progression in mid anaphase: delayed
Species: Saccharomyces cerevisiae S288C
Database: Saccharomyces Genome Database phenotype annotations
Description: Progression of cells through mid anaphase during M phase of the mitotic cell cycle.

Genes whose perturbation gives this phenotype (2):
- NPA3 (GTPase NPA3): reduction of function, classical genetics, increase in the percentage of cells with the nucleus positioned across the bud neck from 4% in wt to PMID:27965115
- RTT101 (cullin RTT101): null, classical genetics, mutant cells delay with DNA positioned midway in the bud neck (14% vs 0% in wt) PMID:12676951
